DG(24:1n9/0:0/18:4n3)
Homo sapiens, Harmonizome dataset HMDB Metabolites of Enzymes

Link: http://www.hmdb.ca/metabolites/HMDB56277
Set type: metabolite
Association: protein-metabolite associations by manual literature curation
Measurement: association by literature curation

Genes (108):
- PNLIPRP2 (pancreatic lipase related protein 2 (gene/pseudogene))
- LIPG (lipase G, endothelial type)
- PLCB3 (phospholipase C beta 3)
- PLCB4 (phospholipase C beta 4)
- AWAT2 (acyl-CoA wax alcohol acyltransferase 2)
- SGMS2 (sphingomyelin synthase 2)
- PLCG1 (phospholipase C gamma 1)
- DGKD (diacylglycerol kinase delta)
- CDC42BPB (CDC42 binding protein kinase beta)
- DGKH (diacylglycerol kinase eta)
- BRAF (B-Raf proto-oncogene, serine/threonine kinase)
- STAC3 (SH3 and cysteine rich domain 3)
- PLEKHM3 (pleckstrin homology domain containing M3)
- PRKD3 (protein kinase D3)
- RAF1 (Raf-1 proto-oncogene, serine/threonine kinase)
- DGKE (diacylglycerol kinase epsilon)
- RAPGEF2 (Rap guanine nucleotide exchange factor 2)
- CHPT1 (choline phosphotransferase 1)
- PRKCQ (protein kinase C theta)
- PLEKHM1 (pleckstrin homology and RUN domain containing M1)
- DGAT2 (diacylglycerol O-acyltransferase 2)
- PNPLA3 (patatin like domain 3, 1-acylglycerol-3-phosphate O-acyltransferase)
- PLCZ1 (phospholipase C zeta 1)
- DGKB (diacylglycerol kinase beta)
- PLCG2 (phospholipase C gamma 2)
- DGKA (diacylglycerol kinase alpha)
- DGKG (diacylglycerol kinase gamma)
- ARHGEF2 (Rho/Rac guanine nucleotide exchange factor 2)
- RASGRP1 (RAS guanyl releasing protein 1)
- VAV2 (vav guanine nucleotide exchange factor 2)
- AGK (acylglycerol kinase)
- PRKCI (protein kinase C iota)
- PRKCE (protein kinase C epsilon)
- PRKCB (protein kinase C beta)
- PLCB2 (phospholipase C beta 2)
- RASGRP2 (RAS guanyl releasing protein 2)
- VAV3 (vav guanine nucleotide exchange factor 3)
- PLCD3 (phospholipase C delta 3)
- ROCK2 (Rho associated coiled-coil containing protein kinase 2)
- PLCD4 (phospholipase C delta 4)
- RASSF1 (Ras association domain family member 1)
- CDS2 (CDP-diacylglycerol synthase 2)
- PLPP3 (phospholipid phosphatase 3)
- MOGAT3 (monoacylglycerol O-acyltransferase 3)
- LPL (lipoprotein lipase)
- PLCH1 (phospholipase C eta 1)
- LIPF (lipase F, gastric type)
- PNLIP (pancreatic lipase)
- ARHGAP29 (Rho GTPase activating protein 29)
- TRPC6 (transient receptor potential cation channel subfamily C member 6)
- DEF8 (differentially expressed in FDCP 8 homolog)
- PLCB1 (phospholipase C beta 1)
- PLCH2 (phospholipase C eta 2)
- TRPC3 (transient receptor potential cation channel subfamily C member 3)
- CDC42BPG (CDC42 binding protein kinase gamma)
- PRKCA (protein kinase C alpha)
- PNPLA4 (patatin like domain 4, phospholipase and triacylglycerol lipase)
- LIPC (lipase C, hepatic type)
- DGAT2L6 (diacylglycerol O-acyltransferase 2 like 6)
- MOGAT1 (monoacylglycerol O-acyltransferase 1)
- CDS1 (CDP-diacylglycerol synthase 1)
- LIPE (lipase E, hormone sensitive type)
- UNC13C (unc-13 homolog C)
- PLPP1 (phospholipid phosphatase 1)
- DAGLA (diacylglycerol lipase alpha)
- MOGAT2 (monoacylglycerol O-acyltransferase 2)
- DGKI (diacylglycerol kinase iota)
- PRKCH (protein kinase C eta)
- PLCE1 (phospholipase C epsilon 1)
- PNLIPRP3 (pancreatic lipase related protein 3)
- DAGLB (diacylglycerol lipase beta)
- GMIP (GEM interacting protein)
- CEL (carboxyl ester lipase)
- PRKCD (protein kinase C delta)
- PRKD2 (protein kinase D2)
- AKAP13 (A-kinase anchoring protein 13)
- PGS1 (phosphatidylglycerophosphate synthase 1)
- ARHGEF28 (Rho guanine nucleotide exchange factor 28)
- PITPNM1 (phosphatidylinositol transfer protein membrane associated 1)
- DGKK (diacylglycerol kinase kappa)
- PLPP2 (phospholipid phosphatase 2)
- ARHGAP45 (Rho GTPase activating protein 45)
- DGKQ (diacylglycerol kinase theta)
- UNC13B (unc-13 homolog B)
- DGAT1 (diacylglycerol O-acyltransferase 1)
- RASGRP4 (RAS guanyl releasing protein 4)
- SLC27A1 (solute carrier family 27 member 1)
- PRKCG (protein kinase C gamma)
- CIT (citron rho-interacting serine/threonine kinase)
- MYO9B (myosin IXB)
- CDC42BPA (CDC42 binding protein kinase alpha)
- CDIPT (CDP-diacylglycerol--inositol 3-phosphatidyltransferase)
- KSR2 (kinase suppressor of ras 2)
- SGMS1 (sphingomyelin synthase 1)
- UNC13A (unc-13 homolog A)
- TNS2 (tensin 2)
- ROCK1 (Rho associated coiled-coil containing protein kinase 1)
- PNPLA2 (patatin like domain 2, triacylglycerol lipase)
- PLCD1 (phospholipase C delta 1)
- PCYT1A (phosphate cytidylyltransferase 1A, choline)
- ARAF (A-Raf proto-oncogene, serine/threonine kinase)
- PRKD1 (protein kinase D1)
- KSR1 (kinase suppressor of ras 1)
- PRKCZ (protein kinase C zeta)
- AWAT1 (acyl-CoA wax alcohol acyltransferase 1)
- PNLIPRP1 (pancreatic lipase related protein 1)
- GAL3ST1 (galactose-3-O-sulfotransferase 1)
- TRPC7 (transient receptor potential cation channel subfamily C member 7)
